Organism: Mus musculus
Source: MSigDB 2026.2.Mm, Mammalian Phenotype Ontology

Members (7):
- 2310065F04Rik (RIKEN cDNA 2310065F04 gene)
- Dmd (dystrophin, muscular dystrophy)
- Inhba (inhibin beta-A)
- Inhbb (inhibin beta-B)
- Mir92b (microRNA 92b)
- Mstn (myostatin)
- Tmem182 (transmembrane protein 182)

Gene list: MP_INCREASED_SKELETAL_MUSCLE_WEIGHT
greater than average skeletal muscle weight
Exact source: MP:0010238
